Relations of Homo sapiens CETN3 in MSigDB transcription factor motif sets, through Pathway Commons

CETN3 has its expression controlled by ELK1; ZIC3.